Organism: Homo sapiens
Source: Probes & Drugs

Targets (17):
- ALDH1A1 (aldehyde dehydrogenase 1 family member A1): biochemical pActivity 4.42
- CYP19A1 (cytochrome P450 family 19 subfamily A member 1): biochemical pActivity 6.2
- DPYD (dihydropyrimidine dehydrogenase): inhibitor
- EGFR (epidermal growth factor receptor): biochemical pActivity 6.49
- HBB (hemoglobin subunit beta): biochemical pActivity 4.6
- HTT (huntingtin): biochemical pActivity 5.7
- LMNA (lamin A/C): biochemical pActivity 6.85
- MAPT (microtubule associated protein tau): biochemical pActivity 5.25
- MTOR (mechanistic target of rapamycin kinase): cellular pActivity 4.63
- NFO: biochemical pActivity 5.05
- PMP22 (peripheral myelin protein 22): biochemical pActivity 5.32
- TERT (telomerase reverse transcriptase): other
- THPO (thrombopoietin): biochemical pActivity 7.9
- TMP1: inhibitor
- TSHR (thyroid stimulating hormone receptor): biochemical pActivity 6.1
- TYMS (thymidylate synthetase): other, inhibitor; cellular pActivity 6.66; drug target
- UPP: biochemical pActivity 4.89

Compound: FLUOROURACIL
